GO term: polarity specification of anterior/posterior axis
Species: Drosophila melanogaster
Database: Gene Ontology annotations
Description: Any process resulting in the establishment of polarity along the anterior/posterior axis.
Identifier: GO:0009949
Parent terms: is a specification of axis polarity; part of anterior/posterior axis specification
Aspect: biological process
Evidence codes: IMP mutant phenotype

Genes annotated directly (5):
- spn-B (spindle B): involved in, IMP PMID:9362456
- mus301 (mutagen-sensitive 301): involved in, IMP PMID:9362456
- spn-A (spindle A): involved in, IMP PMID:9362456
- spn-D (spindle D): involved in, IMP PMID:9362456
- spn-E (spindle E): involved in, IMP PMID:9362456
